Relations of Homo sapiens ATOSB in curated interaction databases, through Pathway Commons

ATOSB interacts with ABI2 (IntAct/BioGRID) [PMID 32296183]; AKAP8L (IntAct/BioGRID) [PMID 32296183]; APP (BioGRID) [PMID 21832049]; BAG4 (IntAct/BioGRID) [PMID 32296183]; C11orf65 (IntAct/BioGRID) [PMID 32296183]; C7orf57 (BioGRID) [PMID 32296183]; CALCOCO2 (IntAct/BioGRID) [PMID 32296183]; CCDC125 (IntAct/BioGRID) [PMID 32296183]; CCDC33 (BioGRID) [PMID 32296183]; CCDC85B (IntAct/BioGRID/HPRD) [PMID 16189514]; CEP70 (IntAct/BioGRID) [PMID 25416956, 29892012, 31515488]; CFTR (IntAct) [PMID 35156780]; CYSRT1 (IntAct/BioGRID) [PMID 32296183]; DIP2A (IntAct/BioGRID) [PMID 25416956]; DNAJA3 (IntAct/BioGRID) [PMID 25416956, 29892012, 31515488]; EFHC2 (IntAct/BioGRID) [PMID 32296183]; EYA2 (IntAct/BioGRID) [PMID 32296183]; FHL2 (IntAct/BioGRID) [PMID 32296183]; FHL5 (IntAct/BioGRID) [PMID 21516116, 31515488, 32296183]; GOLGA2 (IntAct/BioGRID) [PMID 32296183]; GPRASP3 (IntAct/BioGRID) [PMID 32296183]; HSF2BP (IntAct/BioGRID) [PMID 32296183]; HSPB8 (IntAct/BioGRID) [PMID 32296183]; IKZF1 (IntAct/BioGRID) [PMID 21516116, 25416956, 29892012, 31515488, 32296183]; KIF20A (IntAct/BioGRID) [PMID 21516116, 25416956, 31515488].
ATOSB interacts with KPNA3 (IntAct/BioGRID) [PMID 32296183]; KPNA5 (IntAct/BioGRID) [PMID 32296183]; KRT34 (IntAct/BioGRID) [PMID 32296183]; KRTAP19-5 (IntAct/BioGRID) [PMID 32296183]; KRTAP19-6 (IntAct/BioGRID) [PMID 32296183]; KRTAP6-2 (IntAct/BioGRID) [PMID 32296183]; KRTAP6-3 (BioGRID) [PMID 32296183]; LMO2 (IntAct/BioGRID) [PMID 32296183]; LZTS2 (IntAct/BioGRID) [PMID 32296183]; MDFI (IntAct/BioGRID) [PMID 29892012, 32296183]; MID2 (IntAct/BioGRID) [PMID 32296183]; MKRN3 (IntAct/BioGRID) [PMID 32296183]; MTUS2 (IntAct) [PMID 31515488]; MYO1F (IntAct/BioGRID) [PMID 32296183]; MYO5B (IntAct/BioGRID) [PMID 32296183]; MYOZ3 (IntAct/BioGRID) [PMID 32296183]; NCOA5 (BioGRID) [PMID 32296183]; PDLIM7 (IntAct/BioGRID) [PMID 32296183]; PFDN5 (IntAct/BioGRID) [PMID 32296183]; PICK1 (IntAct/BioGRID) [PMID 32296183]; PPP2R2B (BioGRID) [PMID 33961781]; PRDM6 (IntAct/BioGRID) [PMID 32296183]; PTPN21 (IntAct/BioGRID) [PMID 32296183]; RBM11 (IntAct/BioGRID) [PMID 32296183]; SFMBT1 (IntAct/BioGRID) [PMID 32296183].
ATOSB interacts with SLAIN1 (IntAct/BioGRID) [PMID 32296183]; SORBS3 (IntAct/BioGRID) [PMID 32296183]; TBC1D23 (IntAct/BioGRID) [PMID 32296183]; TEPSIN (IntAct/BioGRID) [PMID 32296183]; TLE5 (IntAct/BioGRID) [PMID 32296183]; TOMM34 (IntAct/BioGRID) [PMID 30021884]; TRAF2 (IntAct/BioGRID) [PMID 32296183]; TRAF4 (IntAct/BioGRID) [PMID 21516116, 29892012, 32296183]; TRIM27 (IntAct/BioGRID) [PMID 25416956, 29892012, 32296183]; VPS9D1 (IntAct/BioGRID) [PMID 32296183]; WWOX (IntAct/BioGRID) [PMID 32296183]; WWP2 (IntAct/BioGRID) [PMID 32296183]; ZMYND12 (IntAct/BioGRID) [PMID 32296183]; ZNF219 (IntAct/BioGRID) [PMID 32296183]; ZNF572 (IntAct/BioGRID) [PMID 32296183]; ZNF655 (IntAct/BioGRID) [PMID 32296183]; ZRANB1 (IntAct/BioGRID) [PMID 32296183].